15972966-Table1C
Homo sapiens, Harmonizome dataset GeneSigDB Published Gene Signatures

Study: PMID:15972966
Link: http://genesigdb.org/genesigdb/signaturedetail.jsp?signatureId=15972966-Table1C
Set type: PubMedID
Association: gene-PubMedID associations by PubMedID of publication reporting gene signature
Measurement: association by data aggregation

Genes (59):
- ABCC3 (ATP binding cassette subfamily C member 3)
- ACAA1 (acetyl-CoA acyltransferase 1)
- ANGPTL4 (angiopoietin like 4)
- APOA1 (apolipoprotein A1)
- AQP7 (aquaporin 7)
- ATP10B (ATPase phospholipid transporting 10B (putative))
- BMF (Bcl2 modifying factor)
- CACNB4 (calcium voltage-gated channel auxiliary subunit beta 4)
- CHIA (chitinase acidic)
- CILP (cartilage intermediate layer protein)
- CTHRC1 (collagen triple helix repeat containing 1)
- DAAM2 (dishevelled associated activator of morphogenesis 2)
- DDIT3 (DNA damage inducible transcript 3)
- DGAT2 (diacylglycerol O-acyltransferase 2)
- DHCR24 (24-dehydrocholesterol reductase)
- ENO3 (enolase 3)
- EPB41L3 (erythrocyte membrane protein band 4.1 like 3)
- ESM1 (endothelial cell specific molecule 1)
- F13A1 (coagulation factor XIII A chain)
- FBN1 (fibrillin 1)
- FBN2 (fibrillin 2)
- FBP1 (fructose-bisphosphatase 1)
- FGD3 (FYVE, RhoGEF and PH domain containing 3)
- GADD45G (growth arrest and DNA damage inducible gamma)
- GCGR (glucagon receptor)
- GDF5 (growth differentiation factor 5)
- GSN (gelsolin)
- H1-2 (H1.2 linker histone, cluster member)
- IGFL2 (IGF like family member 2)
- MID1IP1 (MID1 interacting protein 1)
- MME (membrane metalloendopeptidase)
- MT1G (metallothionein 1G)
- MT1H (metallothionein 1H)
- MUC15 (mucin 15, cell surface associated)
- MYCL (MYCL proto-oncogene, bHLH transcription factor)
- NELL2 (neural EGFL like 2)
- NET1 (neuroepithelial cell transforming 1)
- NRG1 (neuregulin 1)
- PAPLN (papilin, proteoglycan like sulfated glycoprotein)
- PBX3 (PBX homeobox 3)
- PCP4 (Purkinje cell protein 4)
- PDE8B (phosphodiesterase 8B)
- PDGFRL (platelet derived growth factor receptor like)
- PGF (placental growth factor)
- PMP22 (peripheral myelin protein 22)
- PPARG (peroxisome proliferator activated receptor gamma)
- RAB15 (RAB15, member RAS oncogene family)
- SLC19A1 (solute carrier family 19 member 1)
- SLC1A1 (solute carrier family 1 member 1)
- SLC60A2 (solute carrier family 60 member 2)
- SLC7A11 (solute carrier family 7 member 11)
- SLC7A2 (solute carrier family 7 member 2)
- SORCS1 (sortilin related VPS10 domain containing receptor 1)
- TGFA (transforming growth factor alpha)
- TIMP3 (TIMP metallopeptidase inhibitor 3)
- TNFRSF11B (TNF receptor superfamily member 11b)
- TNFRSF21 (TNF receptor superfamily member 21)
- TRPV6 (transient receptor potential cation channel subfamily V member 6)
- XK (X-linked Kx blood group antigen, Kell and VPS13A binding protein)
